Organism: Homo sapiens
Source: Enrichr library Rummagene transcription factors
Set type: gene sets mined from supplementary tables of open-access papers
Resource: https://rummagene.com/

Genes (35):
SLC34A2, TRIM49, RFPL1, FRG2C, RFPL2, RFPL4A, FRG2, TRIM64C, RFPL4AL1, TRIM51G, KHDC1, TRIM49D2, RFPL4B, TRIM49C, TRIM43, TRIM49D1, TRIM49B, USP29, MBD3L4, FRG2B, TRIM51, TRIM64, EOMES, CA2, KHDC1L,
TRIM77, MBD3L3, ZSCAN4, MBD3L5, MBD3L2, CRHBP, TRIM64B, MBD3L2B, TRIM43B, RFPL3

Gene list: PMC5446900-NIHMS72240-supplement-Table S1.xlsx-Table S1-Table S1 Genes Differentially Expressed In Human Primary Myoblasts Upon Ectopic Expression Of DUX4 DUX4
Study: PMC5446900
